adult medulla neuropil associated glial cell
Drosophila melanogaster, Alliance of Genome Resources curated wild-type expression

Glial cell located in the medulla neuropil. There are at least three subtypes of reticular glia and at least two subtypes of ensheathing glia (Kremer et al., 2017).

Identifier: FBbt:00005738
Parent terms: is a adult optic lobe glial cell; part of medulla
Child terms with annotated genes: adult medulla astrocyte-like glial cell (1); distal medulla glial cell (2)

Genes expressed here (8):
- gcm (glial cells missing): (third instar larval stage, in situ reporter) PMID:17654713; (third instar larval stage, in situ reporter) PMID:16242405; 1 more
- lama (lamina ancestor): (third instar larval stage, in situ reporter) PMID:16242405
- not (non-stop): (larval stage, in situ reporter) PMID:11182084
- nrv2 (nervana 2): (adult stage, in situ reporter) PMID:19428365
- Ntan1 (N-terminal amidohydrolase 1): (adult stage, in situ reporter) PMID:22351615
- sli (slit): (third instar larval stage, in situ reporter) PMID:15525663
- sws (swiss cheese): (adult stage, immunohistochemistry) PMID:15772346
- vkg (viking): (adult stage, in situ reporter) PMID:25426014

Further genes annotated to more specific terms (3):
- alrm (astrocytic leucine-rich repeat molecule)
- Gsc (Goosecoid)
- Vdup1 (Vitamin D[[3]] up-regulated protein 1)
